Meier-Gorlin syndrome 4
Xenopus laevis, Alliance of Genome Resources disease annotations

A Meier-Gorlin syndrome that has material basis in homozygous or compound heterozygous mutation in the CDT1 gene on chromosome 16q24.

Identifier: DOID:0080515
Synonyms: CDT1-RELATED CONDITION; MGORS4
Parent terms: is a autosomal recessive disease; is a Meier-Gorlin syndrome
Evidence codes: IEA electronic annotation

Associated genes (2):
- cdt1.L (chromatin licensing and DNA replication factor 1 L homeolog): implicated via orthology, IEA based on CDT1 (Hsa)
- cdt1.S (chromatin licensing and DNA replication factor 1 S homeolog): implicated via orthology, IEA based on CDT1 (Hsa)
